Phenotype: tricuspid valve atresia
Species: Mus musculus
Database: Mouse Genome Informatics, Mammalian Phenotype annotations of single-gene genotypes
Description: congenital closure of the tricuspid valve
Identifier: MP:0006123
Synonyms: right atrioventricular valve atresia; right AV valve atresia
Parent terms: is a abnormal tricuspid valve morphology

Genes whose perturbation gives this phenotype (9):
- Lefty2 (left-right determination factor 2): Lefty2<tm2Hmd>/Lefty2<tm2Hmd> PMID:11703930
- Smad6 (SMAD family member 6): Smad6<b2b390Clo>/Smad6<b2b390Clo>
- Hey2 (hairy/enhancer-of-split related with YRPW motif 2): Hey2<tm1Uts>/Hey2<tm1Uts> PMID:12372254; Hey2<tm1Gess>/Hey2<tm1Gess> PMID:15389319; Hey2<tm1Mtc>/Hey2<tm1Mtc> PMID:16242143
- Mmp21 (matrix metallopeptidase 21): Mmp21<b2b873Clo>/Mmp21<b2b873Clo>
- Nkx2-5 (NK2 homeobox 5): Nkx2-5<tm1.1Hkas>/Nkx2-5<+> PMID:25028484
- Zfpm2 (zinc finger protein, multitype 2): Zfpm2<tm1Jml>/Zfpm2<tm1Jml> PMID:10888889
- Cc2d2a (coiled-coil and C2 domain containing 2A): Cc2d2a<b2b1035Clo>/Cc2d2a<b2b1035Clo>
- Psme4 (proteasome (prosome, macropain) activator subunit 4): Psme4<b2b1508Clo>/Psme4<b2b1508Clo>
- Lefty1 (left right determination factor 1): Lefty1<tm1Hmd>/Lefty1<tm1Hmd> PMID:9708731
